negative regulation of protein folding
Rattus norvegicus, Gene Ontology annotations

Any process that stops, prevents or reduces the frequency, rate or extent of protein folding.

Identifier: GO:1903333
Synonyms: down regulation of protein folding; down-regulation of protein folding; downregulation of protein folding
Parent terms: is a negative regulation of cellular process; is a regulation of protein folding
Regulates: negatively regulates protein folding
Child terms with annotated genes: negative regulation of protein refolding (5)
Aspect: biological process
Evidence codes: IEA electronic annotation; ISO sequence orthology

Genes annotated directly (3):
- Mettl21a (methyltransferase 21A, HSPA lysine): involved in, IEA; ISO
- Pdcd5 (programmed cell death 5): involved in, ISO
- Pdcl3 (phosducin-like 3): involved in, ISO

Further genes annotated to more specific terms (5):
- Pdcl (phosducin like)
- Hdac4 (histone deacetylase 4)
- Bag5 (BAG cochaperone 5)
- St13 (ST13, Hsp70 interacting protein)
- Snrnp70 (small nuclear ribonucleoprotein U1 subunit 70)
